# AP1B1

Organism: Homo sapiens
Source: Enrichr library BioPlex 2017
Set type: proteins that physically interact with the named protein or belong to its complex
Resource: http://bioplex.hms.harvard.edu/

Genes (23):
- SHC1 (SHC adaptor protein 1)
- STAMBPL1 (STAM binding protein like 1)
- AP2M1 (adaptor related protein complex 2 subunit mu 1)
- GPR156 (G protein-coupled receptor 156)
- GPBP1L1 (GC-rich promoter binding protein 1 like 1)
- MTUS2 (microtubule associated scaffold protein 2)
- PPP6R2 (protein phosphatase 6 regulatory subunit 2)
- RUNDC3A (RUN domain containing 3A)
- FBXO4 (F-box protein 4)
- AP1S2 (adaptor related protein complex 1 subunit sigma 2)
- SNX9 (sorting nexin 9)
- CLINT1 (clathrin interactor 1)
- AP2S1 (adaptor related protein complex 2 subunit sigma 1)
- PNKD (PNKD metallo-beta-lactamase domain containing)
- AP1M2 (adaptor related protein complex 1 subunit mu 2)
- ARFGAP1 (ARF GTPase activating protein 1)
- HIP1R (huntingtin interacting protein 1 related)
- LSR (lipolysis stimulated lipoprotein receptor)
- CCDC183 (coiled-coil domain containing 183)
- AMPH (amphiphysin)
- FCHO1 (FCH and mu domain containing endocytic adaptor 1)
- SIGLECL1 (SIGLEC family like 1)
- NECAP2 (NECAP endocytosis associated 2)
